# sensitive to MTT

Organism: Schizosaccharomyces pombe
Source: PomBase single-locus phenotype annotations

A phenotype observed in the vegetative growth phase of the life cycle in which cells show increased sensitivity to MTT (3-(4,5-dimethylthiazol-2-yl)-2,5-diphenyltetrazolium bromide). Cells stop growing (and may die) at a concentration of MTT that allows wild type cells to grow.

Genes whose perturbation gives this phenotype (1):
- bfr1 (plasma membrane brefeldin A efflux transporter Bfr1): bfr1delta (deletion, cell growth assay) PMID:21340088

Identifier: FYPO:0003855
Synonyms: hypersensitive to MTT; sensitive to 3-(4,5-dimethylthiazol-2-yl)-2,5-diphenyltetrazolium bromide; sensitive to MTT during vegetative growth
Parent terms: is a increased sensitivity to chemical during vegetative growth
